Regulator: Yeats4 (YEATS domain containing 4)
Species: Mus musculus
Database: RegNetwork

Targets (13):
- Actl6a (actin-like 6A)
- Dmap1 (DNA methyltransferase 1-associated protein 1)
- Esrrb (estrogen related receptor, beta)
- Ing3 (inhibitor of growth family, member 3)
- Meaf6 (MYST/Esa1-associated factor 6)
- Morf4l1 (mortality factor 4 like 1)
- Numa1 (nuclear mitotic apparatus protein 1)
- Ruvbl1 (RuvB-like AAA ATPase 1)
- Smarcb1 (SWI/SNF related BAF chromatin remodeling complex subunit B1)
- Tacc1 (transforming, acidic coiled-coil containing protein 1)
- Tacc2 (transforming, acidic coiled-coil containing protein 2)
- Tfap2b (transcription factor AP-2 beta)
- Tfcp2l1 (transcription factor CP2-like 1)
